Unclassified o-glycosyl hydrolases (OGH-U)
Drosophila melanogaster, FlyBase gene groups

Identifier: FBgg0001354
Parent terms: subgroup of O-glycosyl hydrolases (OGH)

Members (10):
- AGBE (1,4-Alpha-Glucan Branching Enzyme)
- CG33080 (uncharacterized protein)
- ENGase (Endo-beta-N-acetylglucosaminidase)
- Fuca (alpha-L-fucosidase)
- Idua (alpha-L-iduronidase)
- Naglu (N-acetyl-alpha-glucosaminidase)
- Oga (O-GlcNAcase)
- Parg (Poly(ADP-ribose) glycohydrolase)
- tobi (target of brain insulin)
- Treh (Trehalase)
